chondroitin 4-sulfotransferase activity
Danio rerio, Gene Ontology annotations

Catalysis of the reaction: 3'-phosphoadenosine 5'-phosphosulfate + chondroitin = adenosine 3',5'-bisphosphate + chondroitin 4'-sulfate.

Identifier: GO:0047756
Synonyms: chondroitin 4-sulphotransferase activity
Parent terms: is a chondroitin sulfotransferase activity
Aspect: molecular function
Evidence codes: IDA direct assay; IEA electronic annotation

Genes annotated directly (1):
- chst11 (carbohydrate sulfotransferase 11): enables, IDA PMID:19125692; IEA
